meiotic spindle pole
Candida parapsilosis CDC317, Gene Ontology annotations

Either of the ends of a meiotic spindle, a spindle that forms as part of meiosis, where spindle microtubules are organized; usually contains a microtubule organizing center and accessory molecules, spindle microtubules and astral microtubules.

Identifier: GO:0090619
Parent terms: is a spindle pole; part of meiotic spindle
Aspect: cellular component
Evidence codes: IEA electronic annotation

Genes annotated directly: located in, IEA (4):
- CDC5 (polo kinase)
- CPAR2_201560 (SNAP receptor)
- YPT31 (Rab family GTPase)
- SEC8 (exocyst subunit)
